ARHGAP19-SLIT1
Homo sapiens, miEAA, miRTarBase mature

microRNAs (10):
- hsa-miR-211-3p
- hsa-miR-214-3p
- hsa-miR-3619-5p
- hsa-miR-365a-5p
- hsa-miR-365b-5p
- hsa-miR-4530
- hsa-miR-617
- hsa-miR-6510-5p
- hsa-miR-6858-3p
- hsa-miR-761
